Disease: tubular adenocarcinoma
Species: Homo sapiens
Database: Rat Genome Database disease ontology annotations
Description: An adenocarcinoma that derives from epithelial cells originating in glandular tissue. The tumor has branched angular tubules embedded in a loose fibrous stroma.
Identifier: DOID:4929
Synonyms: tubular adenocarcinomas; tubular carcinoma; tubular carcinomas
Parent terms: is a adenocarcinoma
Child terms with annotated genes: gastric tubular adenocarcinoma (2)
Evidence codes: IEP expression pattern

Genes annotated directly (1):
- ZFHX3 (zinc finger homeobox 3): exacerbates, IEP PMID:28713972

Further genes annotated to more specific terms (2):
GLI1, SMO
